Organism: Homo sapiens
Source: Harmonizome dataset DepMap CRISPR Gene Dependency
Set type: cell line
Association: gene-cell line associations by sensitivity of cell line to gene knockdown
Measurement: relative cell proliferation

Genes (1252):
ZNF14, CCDC186, THAP2, ZNF571, RASGRP4, WT1, WDR87, GABRA2, ZNF585A, ZFP36, LRRC4, PALS2, LY96, NDEL1, LGALS13, ZNF569, TBC1D8B, MAP3K10, HSDL2, SNTN, RNF128, ZNF780B, C19orf47, ZNF607, FFAR1,
FRMD4B, SELENOV, OTOR, GPR65, SEC14L2, ZNF780A, CTSO, MS4A6A, TTC8, CD22, ZNF782, RNF141, PDZD9, GMFG, ZNF567, KIAA0586, ZNF484, ZNF793, LGALS14, RYR1, HDX, FZD3, ZNF566, LRFN3, AFM,
SLFN12L, CFH, ANKRD50, AGTR2, CEP164, CATSPERG, MALT1, EID2, UBXN10, PCDHGB1, NMRK1, CCDC148, IL26, KATNAL2, PIAS2, GBP7, ZMYM1, OMG, TCN1, ANTXR1, PRX, SEC22A, RPTN, SLC30A6, CAPNS1,
CCDC30, SAA4, MIPOL1, PARPBP, AP4S1, ACP7, MAOB, NPHP1, GNPDA2, METTL9, HSBP1L1, USP46, GMFB, PLEKHG2, ZNF620, ZFP30, EVX2, RFX4, MS4A7, RELCH, RAD18, ZNF568, MIA2, ZNF728, C2orf76,
ZBED11, MARF1, ELMOD1, RALGAPA2, SHC3, EPPIN, CACNG2, IFT57, APLP1, C8orf88, ZNF181, IGFLR1, KIF3A, ITM2A, NIPSNAP3A, SMAD6, STEAP2, ZSCAN23, RABEP1, TMEM182, ABCB5, WDR88, SMIM21, TAS2R30, SIRT2,
ATP6V0D2, MORN2, ZBTB37, PTCD2, MAJIN, DENND5B, NPHS2, EMX2, C9orf153, GPR63, PLCL2, MEIOB, HYAL4, DNAAF6, EVI2B, ANKRD27, NCCRP1, ZNF557, CDCA7L, S100A10, METRN, KCNIP4, USP44, AKT2, DNAJC10,
PATL1, GRIA2, TSLIG3C, TRAF6, DSC3, CHAC2, IFIT1, CSNK2A2, TMEM156, EID2B, MNS1, INVS, NPHS1, ECI2, CACNA2D1, SLC46A3, ZNF518B, ME1, FBXO25, SNX1, GTF2A1L, HACE1, SYDE1, SLCO6A1, C17orf78,
ERO1A, ABCC2, CAMK1D, DNAI7, ZNF570, PARVB, ZNF564, SELENOK, APOE, CPXCR1, IFTAP, ZBTB41, TMEM138, ZNF268, SKAP2, CLEC4A, TINAG, OR4K17, APEX1, HSF2, ZCCHC3, CDKL5, CYSLTR2, ISM1, ARFGEF1,
ZNF792, CIMIP1, ARL6, PACRG, SBSN, CALR3, SLC28A2, TLR7, SNX24, STX3, DDX17, MYRF, TMEM220, PPP2CB, MAG, EYS, ZNF491, BTRC, RGS7BP, NAP1L4, SETDB2, BCL10, CCDC160, SLC35F2, SPINK14,
FKBP14, CCNP, ZDHHC15, PRAME, CIBAR1, CHL1, IFT88, LPAR6, SPOPL, FSCB, SEMA3D, NME5, RWDD1, DEPDC7, MTMR2, PTCH1, SLC22A10, EFCAB11, RBM43, CASP3, ZNF165, POFUT4, GGN, AMPH, RNF103,
CUTC, AGBL3, EFCAB13, CD200R1L, CEP290, YTHDC2, ABCB1, RARB, CASD1, RGS13, TPH1, ARSK, ELAPOR2, SLC38A11, NDUFA12, NIT2, SLC6A4, STARD3NL, CSPG5, PRAMEF1, CLTA, MYH4, KRTDAP, PTGR1, HDIP1,
ELMO1, FABP2, MARK1, CFAP97D1, CTSV, RGS2, ST3GAL6, BHLHE41, DORIP1, GSTA5, WDR41, OXR1, PREPL, IFNL1, ADAMDEC1, U2AF1L4, SLC41A2, KDM4E, SMURF1, ENTREP1, RPA4, TMC5, EEF1AKMT1, DYRK1B, MOCOS,
NT5C3A, MAP7D3, STPG1, TEX12, P2RY12, GLT1D1, CDKN3, TASP1, DAZL, ABHD17B, CCDC178, PPFIBP1, CHST8, FRMD3, SMCHD1, PALLD, PPP2R1B, APOL5, ATP4A, TNFRSF10A, STAU1, STK4, ABHD13, TDRD10, C5orf22,
TTL, TDO2, RO60, PDC, FFAR2, ERI2, MARCKSL1, SLC25A40, MMEL1, S100PBP, ARL3, C9orf85, TMEM147, ZNF529, TRDN, SAMD3, KMT2E, PIP4K2A, CAAP1, ERAP2, DGUOK, USP34, DHRS7C, ATOH8, OR2W1,
CDH6, C2orf15, UGT3A1, ZNF420, BMP5, HESX1, NFKBID, IFNG, CFAP36, OR6C74, MKLN1, ARL14EPL, USP47, LYRM2, HOXB4, SLC16A4, SLC49A4, CHP2, ARHGAP30, CFAP69, ENTPD4, CFC1B, IL18, CCDC66, GAS2,
ZBTB32, PPFIBP2, FAM169A, OCIAD1, GALK2, CHEK2, USP30, MS4A3, LYSMD4, SULT1E1, LRRC1, PLA2G5, SLC9C2, RALGPS1, ADTRP, MIER1, SUSD5, OOSP2, LEMD3, HSPA4L, FBXO9, BCLAF3, FLRT3, ZDHHC18, ULK2,
CCNE1, RGL4, OR2B6, MITD1, PRKACB, NWD2, ANKRA2, SLC19A2, CROT, CAPN13, OR10G4, TOGARAM2, KLB, COCH, LACTB, CFAP47, ANKMY2, COMMD1, ATPAF1, MAST2, SLC30A7, EML4, MLF1, CEP76, MAGI1,
BTBD10, SULT6B1, ADAMTS9, PVALB, TMEM186, OR6C65, B4GALT3, GULP1, ZNF19, PADI2, SP8, NRG4, TCEAL1, ATP5MK, KPNA1, GPATCH2, ICOS, DNAAF4, KIAA0753, PMP2, KRCC1, IMMP1L, DCAF10, AKR1C2, LIPF,
LGALS4, EIF1B, ZMYND11, DEFB128, ZNF248, PAX8, GRAMD2B, PHTF2, VSTM5, TRIM36, FBXO3, RMDN2, TMEM135, ARMH1, BHLHE23, COMMD8, NMI, MAP3K7, SCAPER, FAIM, CD55, HIBCH, SERPINB6, PCMTD1, MMP9,
RHOT1, WDR5B, SUGCT, SLC7A9, CXorf58, YIPF1, TTC9B, SCIN, ITGB3BP, DIPK1A, FBXL2, ACBD7, SYNE4, BGLAP, CEMIP2, ASF1A, IL17RD, KCTD15, ATG4A, TSTD1, DMTN, HEMGN, ARAP2, PNPO, PLPPR1,
LIPK, PTGES3, FOLH1, C5orf52, ZNF343, CCDC88A, EFHC1, PUM1, FMR1, GSK3B, MTMR1, GID8, DNAJB7, MCIDAS, ARHGAP6, ZPLD1, RNASE2, SLC35E3, PTBP3, FBXO44, STX8, RRAGB, PTPN4, ZNF585B, RAB4B,
ARID5B, TFEC, CBX5, LPGAT1, ZNF160, JAG1, MLIP, RCVRN, CLEC3A, SPATA7, SMCO3, GAL3ST4, OR5H15, TMEM178A, RBM11, POF1B, SGCD, PAPPA, FKBP7, SH2D1B, SLC35D2, RNF133, PBRM1, MS4A5, FBXO43,
ACOT9, DCTPP1, ARHGAP33, UPK1A, TDRKH, CMC2, CCNA1, URGCP, CEACAM5, CAST, RPRD1A, SPZ1, CASP1, HNRNPLL, CSNK1G3, LMOD3, NUTM2G, DEFB127, CD9, ZBTB6, OR2AG1, KLRD1, FAM187B, ACOXL, CLTCL1,
RCN2, CEP89, RAB1A, R3HCC1L, DYNC2H1, FRK, FAM171B, FBP1, IL1RN, HEXB, DMKN, OR51T1, FAM111A, SPTLC3, ANKRD23, ATP2A1, ZNF790, FAM228A, TMED7, CNGA1, PNPLA8, SPDYA, PGM2L1, HSPB6, NCKAP5L,
CACNG3, IGLL5, PRELID2, TBX5, TPD52L1, PPP1R3E, CD1A, TXNDC8, GABRA4, ATL1, ZC3H11D, PELI1, PTAFR, VNN2, PARP16, RBM46, VANGL1, NPVF, AEBP1, SIRT4, ZNF677, CEP70, SPX, IDNK, TAF7L,
HMCN1, HIVEP1, HCST, APOL1, SPAST, RGS4, LUM, CSTA, CC2D2A, GPX8, ERBB4, C1orf56, GADL1, SCGB2A1, PPIL3, HS3ST5, COA1, CCDC62, TAP1, MANSC4, BZW2, SIRPD, MICU2, PPP4R3A, UBE2D4,
ZSCAN20, PARP8, FCRL4, ALKBH4, UGT1A5, FAM219B, MAP2K4, GRXCR1, SERINC3, SELENOW, TCHH, APPL1, KIAA1586, TRMT11, RIN2, ZFP62, C1orf146, TNMD, AFTPH, APOOL, GPR137C, TAS2R4, TAS2R50, RAB11A, MDGA2,
BMP8A, IL36R, MEIOC, PIGW, SMURF2, LGI1, JKAMP, CCER2, GLYR1, LHFPL1, C17orf75, PCBD2, LRRC19, UGDH, CAPZA3, SPO11, TTLL7, PCDHB1, BARHL2, IFIT5, CCDC91, RAD52, ELF2, EXOC6B, CBY1,
STK17A, NR1H4, ALDOB, DEFB119, ABCA10, SPCS1, KRT10, MGAT4C, SYCP1, BOLA3, GCNT4, SIX1, ZFP37, KANK4, SPMIP3, DLGAP5, KCNA4, NCOA1, ETV2, FBXW10, COPRS, TSPAN12, SELENON, ZDHHC7, UBE2U,
EFNB2, CBLN4, ZYX, ANGEL2, ZNF555, LRFN1, CNRIP1, S100A12, TBC1D10B, TMOD4, THAP6, XKR3, GSTT2B, ZNF267, SCN1B, TTC23L, CHD1L, CCDC93, SNTA1, ATP1B4, MGST3, MYO6, DRC2, KRT12, REEP1,
LRRD1, NCOA6, SAXO6, THUMPD2, ZKSCAN5, STK17B, MMP7, RAB21, ARHGAP27, C3orf62, TNFSF13, OR1J1, RWDD3, ZNF175, TMEM45A, EIF4G3, FAM229A, PSME3IP1, LGALS7B, NEUROD6, CCDC172, CCR1, ABCA5, TIGD4, HNRNPH3,
TAS2R10, INPP1, GDAP2, RAP1GDS1, IFT52, BCL9, DFFA, TMPRSS11A, ZNF599, CXorf38, GOLGA1, BCL2A1, CPA5, WDR76, LYSMD3, KMT2B, KRTAP11-1, POGLUT3, VGLL2, FBXO42, RAD21L1, RNF10, UEVLD, SNX32, TMX1,
CLXN, DMRTA1, MRGPRX4, AFDN, ZFP69, GOSR1, RIC3, BPIFB1, ECT2L, ZBTB40, CETN3, SLC25A41, IL15, CCR4, ZIM2, ABITRAM, LSM14A, MAPDA, SLC25A27, PAQR8, ACO1, TMEM255A, MAK, OSGIN2, MLH3,
TMEM167B, DKK3, USP40, IL2RA, VGLL3, APH1A, ENPP3, LIN7A, TMED5, H1-3, CEACAM7, OR1N1, DPP8, KMT5B, ZBED8L, ZNF394, STAT5B, BICD1, FAM91A1, RBPMS, IRS4, NSUN7, SGPP2, LRRIQ3, GLOD4,
PILRB, ACP6, PARD3, GALNT13, SOCS7, NUDT12, EXTL2, SPINT2, SEMG1, ZNF486, HSPA4, RBM12B, RBM44, KLHL24, ZNF404, GRPR, LUC7L2, KRT28, TPRN, SPATA4, EFHD2, NOSTRIN, BMAL2, ICAM5, CD200R1,
IL36G, MPPED2, NUGGC, KIAA0408, MEIG1, CCDC43, LAYN, HEATR9, H4C7, RPS6KA4, UGGT2, NOTO, MAPKAP1, DPY19L4, HOXC6, RNASET2, TATDN1, GCC2, MATN4, OR5T3, C19orf38, ZNF417, RRH, CEP162, SMAD7,
PCMT1, TMEM244, CHCHD5, SLC16A11, DYNC2LI1, PJA2, TM4SF1, OR8S1, ZNG1A, TLK1, LRG1, RFESD, MORC3, NOL3, SAMD8, SEMA7A, ANGPT1, METTL23, MARCHF4, TRAPPC6B, SLC25A24, PARD6B, SPANXN3, CIMAP3, SPANXN4,
C4orf36, HOXA11, VAX1, TTC19, MOK, GPR18, IQCC, RHOBTB1, HIPK4, PRRT2, N4BP2L2, CEACAM6, MTF2, LSMEM1, GAS7, STAU2, PCDHB2, MAP3K3, RAB11FIP2, CSN3, RILP, ANO3, RFC1, FBXL20, STPG2,
NTMT2, LGALS8, ETV4, CA13, ZNF540, STAM2, DDX19B, TLCD4, TNFSF12, G6PC3, TMCO2, PLCE1, OSBPL6, GOLGA5, FABP3, SLC9A9, F9, MRM1, IL12RB2, WTIP, ZNF816, LANCL3, CERS5, PAM, NALF2,
TBCEL, SGSM3, SUV39H2, KAT7, KLHL11, LEPROT, DSC2, NUDT19, PDHA2, C18orf63, DCANP1, OBI1, IL18RAP, OSMR, ERLEC1, ARHGDIG, RGS20, BNIP3, ZNF354A, TJAP1, FAM111B, CELF5, DPPA4, DSP, PSENEN,
ATF2, ILDR2, FCER1A, KIAA1210, BEX5, ANKRD22, CPEB4, KIF3B, TTC12, ALKAL1, RDM1, SPINT4, BBS12, IL5RA, LHX9, MT1X, ZNF480, CETN2, NR1H3, SYCE1L, CD38, DEPDC1B, EPGN, LYPD4, TNFRSF17,
ISYNA1, AGO4, TDG, CALHM6, PCDHGC5, NUDT9, TEX14, ZNF280D, TRAPPC13, ARSB, OR1J4, IQUB, CXCL8, TRMO, AP1G1, MRTFA, IQGAP2, DNAI3, ZNF501, STRBP, ENPP5, TERB2, GBP4, CCDC38, ANO5,
SLC39A12, SRI, KCNE3, DEFB110, RAD9B, SPTBN4, CALN1, L3MBTL1, RGS9BP, C16orf96, KISS1, CAVIN4, ZNF43, DDI2, GPATCH11, TXK, ERCC4, TBC1D23, IPCEF1, SEC24A, RGS21, RRP8, ZSCAN25, UBXN2B, FGGY,
ZNF222, SCML2, ZNF527, ADAM9, CDKL3, TEK, ZNF429, VPS50, MRAP2, ZNF654, CD300LD, PCSK5, SH3GL3, FUBP1, NUCKS1, DDX53, SYNPO2L, PI16, IKBKG, CEP126, NCAM2, PANK2, RBM20, FAM227B, HIBADH,
PTPRA, TMEM41B, HNRNPUL2, TMEM192, NXPE3, TAS2R14, SYCP3, PLS1, PAPOLG, RASL10A, IFNA5, ZNF10, OMA1, RECQL, LPCAT3, UCHL5, SESN3, MSANTD4, JRKL, CYSLTR1, NT5C3B, NDFIP2, ABCD2, PRR14L, PGBD4,
ZFP14, KLHL7, TSHB, BMP2, CCDC6, C14orf39, NEK7, APOH, SMIM7, ACAP2, SAT1, SLC25A18, PPP4R3B, LRRC70, PABPC4, GNG5, H1-2, ZNF311, ANP32E, ITSN1, CES4A, DNAJB6, EMC2, YPEL3, ZNF814,
RPGR, UBXN4, GRXCR2, PPL, ZNF382, HAP1, TAOK1, CACNB1, MYH2, LORICRIN, AK8, MAGEB18, CAPZA2, CTNNA2, POLH, TLR6, ZSCAN30, ZSCAN10, GALC, WDR62, SERPINB4, CCL11, TMEM212, SLC25A28, SLC10A5,
DBNL, IL20, EFCAB3, TBATA, ANTKMT, ZNF383, HIPK3, GUF1, IL1RAPL2, CLDN10, MARCHF9, WDTC1, PDE5A, OPRPN, KIF27, DLL3, CDC14A, POGLUT2, SPRED3, TMEM38B, KMT2A, ZNF583, CST8, SCARF1, GRAMD1A,
PRKCA, TEKT2, POPDC3, SRSF5, GUCA1C, OR4N2, GPR22, ADORA1, GAPDHS, BSX, OCIAD2, CYP2F1, CPA6, CRP, PAQR3, ECHDC1, POC5, UTS2, ADGRL4, TMEM42, TWF1, MMGT1, SLC35B3, CCDC126, KCNK10,
POMT1, PLXNB2, PIWIL4, ADPRS, PIK3CB, TAS2R7, DUSP14, SACK1D, ZNF785, B4GALT1, CTSA, ARHGAP11A, CCDC198, PRRG4, H2AC8, RASGRF1, FXYD3, TTLL6, ZNF660, ABHD2, PKLR, SLC41A3, LMOD2, OR4K1, OR4K14,
PEX1, PPP1R42

Gene list: KLE
Link: https://depmap.org/portal/cell_line/ACH-000293
